# Necrotizing enterocolitis

Organism: Homo sapiens
Source: Enrichr library Rare Diseases AutoRIF Gene Lists
Set type: genes associated with a disease
Resource: https://amp.pharm.mssm.edu/geneshot/

Genes (140):
CIT, MSC, GIP, BAD, PTGS2, CPVL, CASP3, CLDN3, VIT, PI3, KLHL27, TFF3, MIP, AGA, LGR5, HMGB1, RELA, IL17C, VIP, LARS1, CXCL5, CCL2, PAM, IL10, RHO,
KIT, GFAP, CXCL1, FABP1, NOD2, BORA, TLR5, BDNF, TNF, ERBB4, BCL2, MYD88, STAT3, C3, ICAM1, CXCL2, IL11, DCC, IL18, FOS, CCL5, TOLLIP, CAST, MAL, BAX,
HBM, CD4, POLE, ACE, ERBB3, MLN, PIP, S100A9, GAN, REN, HPN, AFP, APC, F2, ST7, POLK, RECK, IL6, GDA, CLDN2, HMOX1, G6PD, TLE5, TLR9, ATM,
S100A8, COIL, BCR, OCLN, ANG, HBEGF, TG, TJP1, CLDN1, CAD, EGF, ABO, NFKB1, STS, ADM, CRP, FUT2, IL1RN, MPO, TTN, IL17A, CALCA, CD14, HBD, CIC,
FABP7, MKI67, MARCO, HP, DEFB4A, PTS, IRAK1, SIGIRR, MUC2, EGFR, TPO, LBP, TLR2, EPO, FOXP3, ASL, ERAS, NOTO, NOS2, RHOA, CPS1, HIF1A, LTF, TLR4, CPE,
VEGFA, HGF, FGR, SRC, RAG1, SRI, TGFB2, IL1B, S100A12, KY, TGFB1, NNT, FABP2, TNFAIP3, NFKBIA
